Set: central layers of TG
Species: Mus musculus (genes given as human orthologs)
Database: Harmonizome dataset Allen Brain Atlas Adult Mouse Brain Tissue Gene Expression Profiles
Set type: tissue
Association: gene-tissue associations by differential expression of gene across tissues
Measurement: gene expression by in situ hybridization

High expression (188):
ADRA2B, LMTK3, CYSLTR2, NEUROD4, C2CD4C, TTPA, MTHFD1, PSD4, SLC5A12, INAVA, LOC152586, BTN2A2, DSG4, NAGLU, PRSS41, PIKFYVE, TMPRSS3, OPLAH, ZFP37, RNF141, ZNF689, SCRT2, SLCO4C1, FFAR3, NRN1L,
TTLL10, CRACR2A, PAPLN, CXCL6, VN1R4, BCL10, CCDC17, RETSAT, IGSF6, PPP3R2, RPL27, CLP1, MRC1, PDE6B, ADH4, RAG2, UBE2M, RNF122, SREK1, ZNF726, PKHD1, FXYD3, MAGEB5, CCDC169-SOHLH2, RBPMS,
CDH24, RRP15, PPARA, MAK16, MFSD1, SYS1, ZMIZ2, MBNL1, FCRL1, ZNF467, FAM151B, RUMY1, C19orf67, PSMB10, DGKA, LCT, DYDC1, EFHC1, SLC2A2, PITX2, TST, MPL, WWTR1, RAMP1, KCND1,
NTNG2, OR14J1, TBX22, PLB1, P4HB, NEUROG1, NFKBIB, ZDHHC12, LGALS4, CCR2, RNASE11, PAX3, DIP2C, KRT5, ST18, USP4, RAB28, SLFN12L, SYDE1, ANXA10, MCM6, METTL15, MUC20, NUDT13, FBXO47,
ESRRB, ATM, DPY19L2, LLGL1, PDS5A, KRT81, RRAS2, RASL10A, SPIDR, SLC12A5, LPXN, RAB11A, NKIRAS2, PPP2R3A, YWHAE, ITGAL, RPL17, MLYCD, CXorf66, SLC25A29, TDRD5, FUCA1, TIMM9, MAB21L1, VTN,
REG1B, RPTN, NSUN7, MUSTN1, ATF7IP2, SP1, LYPD6B, GHRL, CEP57L1, INSC, MEIOB, CCL25, COMMD9, KBTBD4, DDX24, ZNF205, SBF1, OR9A2, C1QB, TMEM106A, USP44, IL10, WDR73, PIGL, CA14,
TNFAIP6, ZNF23, KLF2, IZUMO1, GPR160, TFAP2B, LAMC3, DDR2, RFX6, TMEM238, USP40, ZNF558, PKIB, TRAF4, NOVA1, RNASE1, HOATZ, MINPP1, EIF4EBP2, WIPI1, ARRB2, MS4A3, MDGA2, TANC1, CHORDC1,
PHTF1, HOXA9, CRYZL1, SPRY4, ZNF799, PIAS2, C7orf25, KLB, PRDM11, TAS2R16, ARID1B, GC, COL4A6

Low expression (225):
GALNT4 ABHD2 MUC13 DAPK2 CDCA7 GASK1A FBP2 TNFRSF8 CD320 CCL22 GEMIN4 RNF222 LEO1 SRPX RAB3B RNPEPL1 CPNE2 DERA GLMP KRT28 NTN1 RCC1L ZBTB22 CFAP68 ATF3
ACOT8 ZXDC ADM DCBLD1 PELI3 GSTA3 DNAH2 PAFAH2 EMCN MCRS1 MEPE NUF2 MLANA WNT4 ENOX2 DNAJC16 MYLK3 APOF NFIL3 ARG1 ALPG LDLRAD3 ZDHHC4 CCDC182 P2RX3
NUAK1 BUB1 CEP152 RNPS1 SLC67A2 LRMDA GRIN3B GCC2 STK4 ACTN4 NSMCE1 RPL7L1 EIF4EBP1 NCAPG ABCB4 NAT8B ERAS FGF6 FGF5 PPM1D EPB41L5 COQ8B SEMA3A C5orf63 OTOL1
EARS2 B3GNT8 BAIAP2L1 SLC2A10 JMJD8 EPS8L3 EPX MRPL32 CLPTM1L TMEM53 ETAA1 CNR2 GUF1 SYNC OTUD4 ASPN ARF3 SLC41A3 TSPEAR MYOZ1 LARP1 ABRACL MRPL41 DNAJA4 TRMT10A
SLC9A3 PRR9 ADAM2 SPACA1 SLC35F6 ARHGAP5 AP3S2 TLR8 PLBD1 BCL7C PLET1 MRPL57 VWA5A BCORL1 GOLGA4 CLDN8 CABLES1 ZRANB3 UBE2G2 EPB42 LOX SOCS6 CDCA2 C12orf60 SLC5A7
MZF1 MRPS23 SERP1 ZBP1 MMP3 SRBD1 D2HGDH INTS9 PCMTD1 CREB3L3 VPREB3 CRYGS TGFBR1 FRG1 CHRNA1 RHEBL1 ACADSB IL17B TMEM45B PARN FMO5 MEP1A TWSG1 CDC34 MNX1
HOMER2 FANCG KPRP RAB22A MOB3A LTF SPMIP9 ANXA4 RFTN2 SNX5 DLX1 APOC2 NTN3 ARF6 CLDN14 NIPSNAP3A GLOD5 CTDSPL ITGB3 CRP TMEM139 FGL1 PTGR1 SELL TMEM237
FSTL4 ZNF750 DCAF10 TRMT6 CDCP2 TAS2R7 BLOC1S3 SMG5 LMX1B SNX8 ZDHHC13 TM6SF1 STEAP4 TBXAS1 MPP4 ME2 RNF224 PKP3 HSCB ALPK2 ZNF394 LMO7 FABP6 TXN KPLCE
RTP1 ZFAND5 POMGNT2 YAP1 PADI1 METRNL PRKAB1 NR5A1 KIF12 FBXO6 TTLL3 KRTCAP2 CASK NFE2L2 SCN9A JMJD4 DNAL1 GLS KLHL15 TMEM101 GSTO2 CYTIP FAM76B MPG WNT7A
